Molluscum contagiosum virus subtype 1 MC60R (gene: MC60R)
Homo sapiens, Enrichr library Virus-Host PPI P-HIPSTer 2020

Set type: human proteins that interact, or are predicted to interact, with a virus or viral protein
Resource: http://phipster.org/

Genes (19):
- TERF1 (telomeric repeat binding factor 1)
- YWHAG (tyrosine 3-monooxygenase/tryptophan 5-monooxygenase activation protein gamma)
- AHCY (adenosylhomocysteinase)
- YWHAE (tyrosine 3-monooxygenase/tryptophan 5-monooxygenase activation protein epsilon)
- YWHAH (tyrosine 3-monooxygenase/tryptophan 5-monooxygenase activation protein eta)
- STAT1 (signal transducer and activator of transcription 1)
- ESR1 (estrogen receptor 1)
- AP2A1 (adaptor related protein complex 2 subunit alpha 1)
- BRCA1 (BRCA1 DNA repair associated)
- RB1 (RB transcriptional corepressor 1)
- YWHAQ (tyrosine 3-monooxygenase/tryptophan 5-monooxygenase activation protein theta)
- RBL2 (RB transcriptional corepressor like 2)
- YWHAB (tyrosine 3-monooxygenase/tryptophan 5-monooxygenase activation protein beta)
- SFN (stratifin)
- RBL1 (RB transcriptional corepressor like 1)
- SRC (SRC proto-oncogene, non-receptor tyrosine kinase)
- TERF2 (telomeric repeat binding factor 2)
- STAT3 (signal transducer and activator of transcription 3)
- YWHAZ (tyrosine 3-monooxygenase/tryptophan 5-monooxygenase activation protein zeta)
